Organism: Escherichia coli K-12
Source: Gene Ontology annotations
Aspect: biological process
Evidence codes: IBA biological aspect of ancestor; IEA electronic annotation; IMP mutant phenotype

Genes annotated directly (1):
- valS (valine--tRNA ligase): acts upstream of or within, IMP PMID:11313495 | involved in, IEA; IBA

GO term: valyl-tRNA aminoacylation
The process of coupling valine to valyl-tRNA, catalyzed by valyl-tRNA synthetase. The valyl-tRNA synthetase is a class-I synthetase. The activated amino acid is transferred to the 2'-OH group of a valine-accetping tRNA. The 2'-O-aminoacyl-tRNA will ultimately migrate to the 3' position via transesterification.
Identifier: GO:0006438
Parent terms: is a tRNA aminoacylation for protein translation
Child terms with annotated genes: cytosolic valyl-tRNA aminoacylation (1)
